Gene list: alcoholism
Species: Homo sapiens
Database: Harmonizome dataset GeneRIF Biological Term Annotations
Description: A primary, chronic disease with genetic, psychosocial, and environmental factors influencing its development and manifestations. The disease is often progressive and fatal. It is characterized by impaired control over drinking, preoccupation with the drug alcohol, use of alcohol despite adverse consequences, and distortions in thinking, most notably denial. Each of these symptoms may be continuous or periodic. (Morse & Flavin for the Joint Commission of the National Council on Alcoholism and Drug Dependence and the American Society of Addiction Medicine to Study the Definition and Criteria for the Diagnosis of Alcoholism: in JAMA 1992;268:1012-4). Disorders related to or resulting from abuse or mis-use of alcohol. (Experimental Factor Ontology, EFO_0003829)
Set type: biological term
Association: gene-biological term associations from literature-supported statements describing functions of genes
Measurement: association by literature curation

Genes (72):
ADH1B, ADH1C, AGER, AGT, ALDH1A1, ALDH2, ANKK1, BDNF, CALCA, CARTPT, CHRM2, CHRNA4, CNR2, COMT, CRH, CRHBP, CRHR1, CYP2E1, DBI, DKK2, DNMT3B, DRD1, DRD2, DRD3, DRD4,
EPHX1, FAAH, GABRA1, GABRA2, GABRA6, GAL, GALR1, GALR2, GALR3, GGT2P, GRIK3, GRIN1, GRIN2A, GRIN2B, GRM3, GSK3B, GSR, HFE, HTR1A, HTR1B, HTR2A, IL10, IL1B, IL1RN, KCNMB4,
MAOA, MGLL, MTHFD1, NFKB1, NPY, NR4A2, NRDC, OPRD1, OPRK1, OPRM1, PDYN, PNOC, PPARA, PRNP, PTPRB, RXRB, SGCE, SLC29A1, SLC6A3, SLC6A4, SNCA, TPH2
